Organism: Homo sapiens
Source: TFLink, small- and large-scale evidence

Targets (669):
SLC5A3 AARS2 TOP3B CPSF4 LDHA GABPB2 NCOA7 ZNF391 FRA10AC1 NFKBIL1 ZER1 TCTN3 IFT46 SEC22B C5AR1 CCDC97 KRR1 HEXA PRKAB2 EME1 SMG8 ADPRHL1 RPL18 HAUS5 ZBED8L
NDUFB7 TIMM29 ENAH SHF MRPL58 METTL15 MEF2C PTPRG EXOSC3 TCEANC EXD3 MTF2 ADAT2 DZIP1 HNRNPF DRAP1 MRPS30 MCF2L BRF2 UBA2 PTK7 TMEM41A RBM15 CDKN2C AURKAIP1
STEEP1 CALM3 GSE1 TUBA1A TEDC1 CALM1 MAP4 RPL29 GNB2 RINT1 C17orf75 CSNK1D PFKFB3 WDR24 CASZ1 ALG10B C1orf105 S100A2 DOCK7 EIF2D DHX30 EFCAB7 CRBN NMNAT1 CFAP410
ENPP3 PAK1IP1 TMEM147 GTF3C3 ATP6V1G2-DDX39B MRPL3 RRP15 DUS1L SETD5 GEMIN7 ISLR2 NDUFC2 NCBP2AS2 COPS4 TMEM126B B4GAT1 RWDD3 PDCD6 SLC35E2A ZNF629 TBC1D13 UBTF IL1RAP HOXB5 SGPL1
GPR107 TAF1C CIT BNIP1 TTC23 OLFM2 ZNF461 TNFAIP1 CIAO3 HIRA PPP6R3 PARL NDUFC2-KCTD14 ABHD13 DIAPH1 OGT LAMP1 LSM11 SLC35A4 HMGN4 TRMT13 MTOR TRAM2 FLT3LG INO80B
TBCD PHYH KCTD5 POLR3B NR1H2 SLC44A1 GARS1 NUDT9 COX16 PPIL4 GPBP1L1 CASTOR3P RO60 PRDX1 ANKRD40 TM4SF19 DRG2 TRAJ7 DZIP1L SELENOH PLEKHM1 MRPL12 URB2 IPO13 TEFM
CLN3 COQ8B IER5 SAMD11 IFT20 KRAS FAM133B AQR TP53BP2 BANP SLC26A11 PTOV1 SOD2 RPS26 KLHL27 LSG1 BMF ACP2 ASIC1 GSTCD GBA1 VPS25 ZNF165 KMT2C ELAVL2
KDM1A ZNF280D LAMP2 MARK4 LZIC ARID1A FUT1 SMARCD2 ALG10 RBBP5 NDUFAF1 NUP62 MRPS33 RANBP1 PPP4C RHOT2 GTF2H4 TOMM22 SOAT1 IPO4 RPL27 HOXB9 CITED2 TFEB PAK1
DRC2 POLE CCNY CCNC POLR1H TSLIG3B STRC ANGEL1 CFDP1 VPS4A NECTIN1 KDELR1 TARS2 CPE ABCB9 ZNF408 SH3GL1 CTDSP2 MRPS14 VKORC1L1 FILIP1 SLC36A1 RPL41 CSRNP2 ZNF398
CBX4 BAX TMEM182 NME1 DPP9 ZNF45 OXCT1 ZNF609 S100PBP TMEM170A UTP3 BAZ2A CCNL1 NUDT19 CACHD1 CAPS2 INTS1 SASS6 MESD MRPS10 TMEM69 POR FBXW7 TARBP1 POFUT3
TBL1X MED4 ARHGAP1 ZNF268 SCRIB ATF6 ZNF425 CIRBP PDXDC1 SUB1 SHISA2 TMEM128 NKIRAS2 ZNF205 INTS12 YJU2 GCHFR LYRM2 IQSEC1 ELMOD3 GDE1 MRPL21 SRXN1 TBC1D1 THOC5
SYTL2 GLIPR1L1 RNF220 PCBP2 ARID2 HERC5 RBM17 GADD45A SYNPO2 INTS5 NOSIP MTMR3 CFAP298 TVP23B PRPF18 DMAP1 RBM45 SMIM10 POGLUT3 CRADD MAST4 NBPF19 CILK1 SPAG5 CCAR2
PIGL ZMIZ1 EIF3F STX18 DCPH1 MSTO1 TGFBI TJP3 CSTPP1 NBPF12 TRDMT1 RPA3 TMC7 TSFM USP15 TMED2 RPS19 PIH1D2 NOP16 USP30 BRD2 LIG4 VWA7 WDR83 FREM2
CSPP1 ALDOA SNRNP35 NOXA1 ALDH1A2 CIPC ARHGAP22 TBX18 MAN2C1 FZD1 LARS2 BCAT2 TAF5L BMS1 EIF1AD TAFA2 ALG5 CREBL2 NIF3L1 BANF1 SUCLA2 DLC1 LASP1 TOR1AIP1 ARF5
C12orf76 XPNPEP1 REXO4 GTPBP2 MRPL44 SLC1A4 ITGA7 IKBKG SLC39A13 ZCCHC4 CORO2A FRS3 STX6 SF3A3 RPS20 TESK2 SMG5 PPIL3 TARBP2 PEX3 WTIP IGHMBP2 ATP6V1G2 ASNS GOLGA3
ATF5 MSANTD3 POLR1F HUS1 VPS51 TMEM214 SERP1 MDM2 MCC GLIPR1L2 ATP5MJ TMEM79 FGF21 NSFL1C PYCR2 IFRD1 FKBP4 MLEC GIN1 WDR59 SLC33A1 RPS17 PVALB GALK2 CT62
RMND1 ARL8B GFM2 CNOT4 ECI1 STAT3 SLC9A1 TPGS1 TRMT2A EDC4 ZBTB40 TLCD3B ZNF350 ZSCAN16 ZSCAN9 CARD8 THSD4 MBTPS2 VPS72 PXK ST7 PIPOX NR1H3 NKAPD1 STK40
PRR14 MAML3 NUS1 AP3S2 FIRRM SMIM10L1 CPNE8 COPS5 POGK ADRA1A FEM1B SMIM12 XTBD1 TMEM242 ARMH3 HTD2 ATP2B4 METTL9 TAP2 FOXJ3 PDSS2 CENPU IFT56 IFI44L VMA12
PRRG2 CUTA LAMTOR5 SNX18 ZNF212 LMBR1 COMMD2 BRINP2 PTCD1 H4C1 PIM1 KIFBP P4HTM FAM227B PPIP5K2 PGK1 ITPRIP NFE2L2 LRRC4 CDC42SE1 ZNF704 CTNNB1 YIPF2 INO80C CCDC159
SCYL1 SEMA7A EIF3G SLC24A1 RANBP9 KLHL20 PRELID3A ERGIC2 ABCB10 MRPL1 GTF3C5 NUP133 KCTD8 MALSU1 TIPRL TMEM141 ZNF787 METTL18 SLC1A5 ZBTB35 PHYHIP LGALS3BP STUM SUDS3 NUPR1
CAV1 USP6NL COG2 PSMC2 DNAJC2 INTS10 LRRC37A3 RPP14 ZNF783 PEMT WIZ APBA1 HLA-DQA1 IGF1R NME2 OGFOD2 PHLDA3 SELPLG RBM28 NCBP3 SLC39A3 DNAJC24 EML2 DCP1A TSC22D4
SDHAF3 TMEM101 SPHK2 HSP90AA1 IL4I1 POM121L2 LRRC59 MRPL27 RPL38 PSMD3 FNIP2 AGK NSA2 KLF15 RASGEF1B DHX16 POLDIP2 FLNA SEC13 MED9 DLG2 HNRNPD NEDD1 YWHAE ARHGEF12
CFAP74 CYP2E1 LRP3 HEATR1 TAF4 MDC1 WDR62 RHBDF1 NOTCH1 PRICKLE4 WARS1 DDX50 BMI1 PRKCE PLEKHG4 VWA8 ISG20 RGS5 GCLC DDX55 PPP2CB PCDHAC1 SMG7 NOTCH2NLA ACVR1B
RGS7 FANCD2 OSTM1 DPY19L4 SLX9 C6orf52 CRYBG1 NECAP2 PARP6 DMAC2L RPS27 AHCYL1 UBA52 PXMP2 PKM NSD2 WDR83OS COPS2 RBPJ CALM2 POLR3E R3HCC1 UBE2H FANCA WDR11
LTBP4 PLEKHG2 RETSAT WDR31 DSTYK MRPS31 NCAM1 CLTB VARS2 TMEM222 GFI1 BCL6 UCHL5 INO80B-WBP1 FRMD3 CENPW IRF9 SSBP1 DPY19L1 ADAP2 RHEX WDR25 GNAL DTWD1 EFNA3
SDK1 CFAP298-TCP10L GYS1 RCOR1 STOML1 TOR1A MED23 APBB3 KBTBD3 SPART MANEAL NCBP2 RPTOR TNPO3 PIGC COQ3 SYNPO NUF2 TTC4 C11orf68 YARS1 TTC33 SLC13A4 OTUD7B RSAD1
NXF1 TADA1 FAF1 ALKBH3 PDXK ADAR SMU1 TCF12 BBS1 SEMA6A RERE POLR2C PSMB7 INTS14 ITGB3BP ERI1 MAD1L1 OLFM1 DDX46

Transcription factor: ZNF660 (zinc finger protein 660)
